Gene list: phosphate ion homeostasis (GO:0055062)
Species: Danio rerio
Database: FishEnrichr library GO Biological Process 2018
Set type: genes annotated to a Gene Ontology biological process

Genes (9):
slc34a1b, xpr1b, slc34a2b, enpp1, slc34a2a, fgf23, tfap2b, slc34a1a, entpd5a
